Set: TCF21 26020271 ChIP-Seq SMOOTH MUSCLE Human
Species: Homo sapiens
Database: Enrichr library ChEA 2022
Study: PMID:26020271
Set type: target genes near binding peaks of a transcription factor in ChIP experiments
Resource: https://maayanlab.cloud/chea3/

Genes (1629):
A4GALT, AAAS, AADACL4, AAGAB, AANAT, ABCA5, ABCA6, ABCA7, ABCA9, ABCB10, ABCC2, ABCG1, ABHD2, ABL1, ACAA1, ACACB, ACAD9, ACADS, ACBD5, ACLY, ACO1, ACOT7, ACOX3, ACSF2, ACSL3,
ACSL5, ACSS1, ACTN1, ACTN4, ACTR1A, ACVRL1, ADA, ADAM12, ADAM15, ADAM17, ADAM33, ADAM9, ADAMTS12, ADAMTS14, ADAMTS16, ADAMTS2, ADAMTS3, ADAMTS8, ADAMTSL1, ADAMTSL4, ADD3, ADH1A, ADM, ADO, ADORA2A,
AEN, AFF1, AGTRAP, AIF1L, AK1, AKAP13, AKNA, AKR1D1, AKR7A2, ALAS1, ALDH16A1, ALDH2, ALG2, ALOX5AP, AMD1, AMMECR1L, AMZ1, ANAPC2, ANGPTL2, ANGPTL4, ANKK1, ANKRD12, ANKRD13B, ANKRD29, ANKRD34A,
ANKRD52, ANKRD55, ANLN, ANO7, ANPEP, ANXA2, ANXA7, AP1M1, AP1S1, AP2S1, AP3D1, APBA1, APBB3, APCDD1L, APOL6, APPL1, AQP3, AQP6, ARAP3, ARCN1, ARHGAP18, ARHGAP20, ARHGAP22, ARHGAP23, ARHGEF10L,
ARHGEF17, ARHGEF2, ARHGEF37, ARID1A, ARID3A, ARID3B, ARID5A, ARL2, ARL4A, ARNT, ARRB1, ARSI, ASB1, ASB5, ATAD3A, ATAD3B, ATF3, ATF5, ATF7, ATF7IP, ATOH8, ATP11B, ATP12A, ATP2A2, ATP6V0D1,
ATP6V0E1, ATP6V0E2, ATP6V1E2, ATXN10, ATXN2L, AVEN, B9D1, BACH1, BARX1, BATF3, BAZ2B, BCAS4, BCAT2, BCL2L10, BCL3, BCL6, BCL9L, BDH2, BDKRB1, BDKRB2, BDNF, BEST1, BFSP1, BHLHE40, BHLHE41,
BICC1, BIN3, BIRC6, BLOC1S1, BMF, BMP8A, BNIP1, BNIP3L, BRCA2, BRD4, BSPRY, BTBD16, BTG1, BZW2, C1QTNF1, C1QTNF6, C1QTNF9B, C1R, C3, CAB39L, CABIN1, CACNB2, CACNB3, CALD1, CAMK2G,
CAMSAP1, CAP1, CAP2, CAPN10, CAPN2, CAPN5, CAPRIN2, CARD9, CARHSP1, CARNS1, CASP7, CASP8, CASS4, CBFA2T2, CBFA2T3, CCDC102B, CCDC159, CCDC18, CCDC33, CCDC80, CCDC85C, CCDC88B, CCDC89, CCDC90B, CCIN,
CCK, CCKBR, CCL1, CCL11, CCL2, CCL20, CCL27, CCL8, CCNL1, CCNY, CCS, CD101, CD300A, CD59, CD63, CD81, CD82, CDA, CDC34, CDC40, CDC42, CDC42BPG, CDC42EP1, CDC42EP2, CDC42EP4,
CDC42SE1, CDC7, CDIPT, CDK14, CDK15, CDK18, CDK19, CDK2, CDK3, CDK5, CDK5R2, CDK5RAP2, CDKN1A, CDKN2C, CDR2, CEBPE, CELSR3, CEP55, CERK, CETP, CFD, CFLAR, CHD2, CHD3, CHD9,
CHIC2, CHMP1B, CHRDL2, CHRNA3, CHRNE, CHST11, CHST7, CIMAP1C, CIRBP, CISH, CLCA1, CLDN12, CLDN16, CLDN9, CLIC4, CLIP2, CLK3, CLSPN, CLTC, CLU, CMIP, CMTM7, CMYA5, CNBP, CNGA4,
CNKSR3, CNN2, CNNM3, CNOT3, CNTD1, CNTLN, COG1, COL16A1, COL1A1, COL24A1, COL27A1, COL3A1, COL4A4, COL5A1, COL5A3, COL6A1, COL6A3, COL7A1, COL9A2, COMMD1, COPS6, COPS8, COPZ1, CORO7, COXFA4L2,
CPA5, CPD, CPNE7, CPNE8, CPT1A, CRABP1, CRABP2, CREB3L1, CREB3L2, CREBL2, CREBZF, CRIP1, CRIPTO, CRISPLD2, CRTC2, CRY1, CRYAA, CRYBB1, CSDC2, CSF1, CSNK1D, CSNK2A2, CSPP1, CSRNP1, CSRP1,
CSTF2T, CTBP1, CTCF, CTCFL, CTDSP1, CTRB2, CTRL, CTSS, CUEDC1, CUL5, CWC22, CXCL2, CXXC5, CYB561, CYB5B, CYGB, CYP1A1, CYP1B1, CYP2U1, CYP2W1, CYTH4, CYTIP, DAAM1, DAB2, DACT1,
DBP, DCAF13, DCAF5, DCBLD1, DCHS1, DCLRE1B, DCLRE1C, DCN, DCTN5, DDB2, DDIT3, DDIT4, DDX47, DDX59, DDX60, DENND2A, DENND2D, DERL3, DGKB, DHCR24, DHDDS, DHH, DHRS13, DHRS4L2, DHX58,
DIAPH2, DIO2, DISC1, DKK3, DLAT, DLG1, DLST, DMKN, DMTF1, DMXL1, DNAH6, DNAJB2, DNAJB4, DNAJC9, DNAL4, DNM1L, DNM3, DNMBP, DNPEP, DOT1L, DPP4, DPP9, DPY19L4, DSEL, DST,
DTX3L, DTYMK, DUSP1, DUSP10, DUSP14, DUSP5, DVL2, DVL3, DYNC2H1, DYNLRB1, DYNLT1, DYRK2, DYRK3, EAF2, EBF2, EBF3, ECHDC2, ECT2, ECT2L, EDEM1, EDEM2, EDN1, EEF1A1, EFEMP1, EFHC1,
EGFL6, EGFLAM, EGLN2, EHD1, EHD2, EHF, EID1, EIF2B4, EIF3B, EIF3F, EIF4H, ELANE, ELF4, ELL, ELL2, ELOF1, EMILIN1, EMP1, EMP3, ENDOG, ENOSF1, ENPP1, ENTPD3, EPB41L1, EPB41L4B,
EPHA1, EPHB3, ERCC1, ERCC4, ERGIC1, ERI1, ERN1, ERRFI1, ESD, ESYT1, ESYT2, ETS1, ETV1, ETV3L, EVI5, EVX1, EXO1, EXTL1, F11R, F2, FADS3, FAIM2, FAM107A, FAM120AOS, FAM120C,
FAM131A, FAM162A, FAM171A2, FAM184B, FAM193B, FAM20C, FAM50B, FAM53B, FAM8A1, FAT1, FBLIM1, FBLN1, FBLN2, FBLN5, FBN1, FBP1, FBXL12, FBXO42, FCRLB, FER1L6, FERMT1, FERMT3, FGFR4, FHL2, FHOD3,
FIBIN, FJX1, FKBP6, FLNC, FMNL1, FMO4, FN1, FN3KRP, FNDC3B, FNDC8, FOS, FOSB, FOSL2, FOXE3, FOXI1, FOXK1, FOXN2, FOXS1, FPR1, FRMD6, FSCN1, FTH1, FTO, FXYD2, FXYD3,
FYCO1, GAB2, GABARAPL1, GABPB2, GADD45B, GAL3ST1, GALT, GAN, GAPDH, GAS1, GATA2, GATA5, GCNT1, GDPD2, GDPD4, GEM, GEMIN6, GGA2, GGCX, GGNBP2, GIP, GLB1L3, GLI1, GLIS2, GMCL1,
GNA15, GNG8, GNLY, GNPNAT1, GPAM, GPATCH1, GPBAR1, GPI, GPR176, GPR183, GPR39, GPR68, GPR84, GPR88, GPRIN1, GPT2, GPX4, GRAMD1A, GRHPR, GRK5, GRK6, GRN, GSG1, GSK3A, GSN,
GSR, GTF3C1, GUCA1A, GUCA1B, GXYLT2, GYG1, GYPC, GZF1, HAAO, HAND2, HAS1, HBE1, HBP1, HCFC2, HDAC6, HDDC3, HDGF, HEBP1, HEBP2, HECTD3, HECW2, HEG1, HEPN1, HERC1, HERPUD2,
HES1, HEXIM1, HEY1, HEYL, HGD, HHIPL2, HIF1A, HINT3, HIVEP1, HJURP, HK2, HLX, HMGCL, HMGCS2, HMGN2, HMGN5, HMOX1, HNRNPA0, HOOK2, HSD17B2, HSF2BP, HSP90AB1, HSPA4L, HSPA5, HSPB1,
HSPB8, HSPG2, HSPH1, HTR1D, HTR5A, HTRA3, ICAM4, ICMT, ID1, ID2, ID3, ID4, IDH3G, IER5, IFFO1, IFI27L2, IFIT1, IFIT2, IFNGR2, IFT52, IFT57, IGBP1, IGF1, IGF2BP2, IGF2R,
IGFBP3, IGFBP4, IGFBP5, IGFBP7, IGFL3, IKBKB, IKBKE, IL17RC, IL1R1, IL24, IL32, IL34, IL4R, IL6, IL9, IMPA2, INA, INF2, INHBE, INMT, INSIG1, IP6K1, IP6K3, IRF1, ISCA2,
ISG20, ISOC1, ITGA1, ITGA5, ITGA9, ITGB3, ITGB6, ITGB8, ITGBL1, JAG1, JAK2, JMJD6, JRK, JUN, JUNB, JUND, KANK2, KATNB1, KBTBD11, KCNE1, KCNG4, KCNJ1, KCNJ2, KCNS1, KCTD12,
KCTD4, KDM6B, KHNYN, KIAA0232, KIAA0319L, KIAA1755, KIF25, KIRREL3, KITLG, KLF12, KLF2, KLF4, KLF6, KLF9, KLHDC4, KLHDC9, KLHL21, KLHL38, KLHL7, KRABD3, KRT7, KRT80, KRT81, KRT82, KRT86,
LAMA4, LAMA5, LAMB3, LAMC1, LANCL2, LAPTM4A, LBX2, LCA5, LCMT1, LDB3, LDLR, LENG1, LGALS1, LGALS12, LGALS2, LGALS3BP, LHFPL1, LIF, LIG3, LIMA1, LIMK1, LIMS1, LINGO4, LIPM, LMNA,
LMOD3, LOX, LOXL4, LRCH1, LRIG3, LRRC17, LRRC23, LRRC39, LRRFIP1, LRRFIP2, LRRN4CL, LRTM2, LTA4H, LTBP1, LTBP2, LTBP4, LY96, LYSMD2, LZTS2, MACC1, MADD, MAFA, MAFK, MAGED2, MAMSTR,
MAN2A2, MAP1LC3B, MAP1LC3C, MAP2K1, MAP3K8, MAP4K4, MAPK10, MAPK13, MAPK3, MAPKAPK2, MAPRE2, MASP1, MAST2, MAST4, MAT2A, MBD3, MBNL2, MC1R, MCL1, MCM2, MDH2, MED26, MED29, MED7, MED8,
MEF2D, MEGF9, MESP1, MESP2, METTL1, MFAP2, MFAP4, MGAT1, MGAT3, MGP, MGST1, MIA3, MICALL1, MIXL1, MKNK2, MKRN2, MLLT1, MLXIP, MLYCD, MME, MMP13, MMP14, MMP19, MMP2, MN1,
MOXD1, MPEG1, MPG, MPHOSPH10, MPP4, MPP7, MRC2, MRGPRF, MRPL23, MRPL34, MRPL4, MS4A10, MSC, MT2A, MTUS2, MUSK, MVP, MXI1, MXRA7, MXRA8, MYADM, MYCBPAP, MYEOV, MYH13, MYO10,
MYO1C, MYO9B, MYOF, MYOZ2, MYOZ3, N4BP2L2, NACC2, NAGK, NAGLU, NAIF1, NAPG, NARF, NAV1, NCKAP5L, NDRG1, NDRG3, NDST1, NDUFA5, NDUFB7, NDUFS2, NDUFV1, NEDD4, NEDD8, NEK11, NEK7,
NEU2, NFATC2, NFATC4, NFE2L1, NFE2L2, NFKBIA, NFKBIE, NFKBIZ, NFX1, NFYA, NGF, NHP2, NID1, NINJ1, NKAIN1, NKX3-2, NNMT, NODAL, NOL8, NOTUM, NPAS4, NR1D2, NR2C1, NR2F2, NR4A1,
NR4A3, NRP2, NSFL1C, NT5E, NTHL1, NTRK1, NTRK3, NUCKS1, NUDT1, NUMBL, NUP153, NUP210L, NYNRIN, OAZ2, OCIAD1, OCIAD2, ODC1, OGDH, OGFRL1, OGG1, OLFML1, OLFML2A, OLFML3, OMD, OPA3,
OPTC, OR2S2, OR4F6, OR5B3, OR9A2, OSBPL11, OSBPL3, OSGIN1, OST4, OTOF, OTUD1, OVCA2, P2RX2, P4HA2, P4HB, PACSIN2, PAMR1, PANX1, PAPLN, PAPOLA, PAQR6, PARD3B, PARD6B, PARP12, PARP16,
PARP4, PARVA, PBXIP1, PCCB, PDCD1, PDE10A, PDE2A, PDE4B, PDE8A, PDGFC, PDGFRB, PDHB, PDK1, PDLIM2, PDLIM3, PDLIM4, PDXK, PDZRN3, PEAR1, PEBP4, PECAM1, PELI1, PER2, PEX2, PF4V1,
PFN2, PGD, PGPEP1, PGS1, PHC2, PHF20, PHF8, PHKA1, PHKG1, PHLDA1, PHLDA2, PHLDB1, PIGC, PIGT, PITPNM2, PIWIL2, PJA1, PKD1L1, PKDCC, PKN1, PKNOX2, PLA1A, PLA2G5, PLA2G6, PLA2R1,
PLAC1, PLAGL1, PLAT, PLAU, PLCB1, PLCH1, PLD1, PLEC, PLEKHA2, PLEKHM2, PLEKHM3, PLEKHO1, PLEKHO2, PLIN3, PLK3, PLTP, PLVAP, PLXDC1, PLXNB2, PLXND1, POLA2, POLDIP3, POLR1E, POU2F2, PPFIBP1,
PPL, PPM1D, PPM1K, PPM1L, PPP1R1A, PPP1R3C, PPP1R3G, PPP2R5A, PPP2R5B, PPP2R5D, PPP3CA, PRB1, PRCD, PRDM10, PRDM11, PRDM2, PRIM2, PRKAG3, PRKCD, PRMT2, PRPF38B, PRPF40B, PRR14, PRR15L, PRR5,
PRSS23, PRTFDC1, PSAP, PSMC3IP, PSME4, PSMG4, PTBP1, PTCD2, PTCH1, PTGER4, PTGES, PTGES2, PTGES3, PTGIR, PTGIS, PTGR1, PTGS1, PTK2, PTK6, PTK7, PTMA, PTP4A2, PTPN14, PTPN2, PTPRF,
PTPRG, PTPRH, PTPRK, PVR, PWWP2B, PXDN, PXN, PYROXD2, RAB10, RAB11A, RAB13, RAB30, RAB32, RAB35, RAB37, RAB3A, RAB3IL1, RAB42, RAB8B, RABAC1, RAD21, RAD23B, RAD51, RAD9A, RAET1E,
RANBP17, RANBP3, RAP2A, RAP2B, RARA, RARRES2, RASGRF2, RASGRP1, RASL10A, RASL11A, RASL12, RASSF2, RBM17, RBM18, RBM3, RBM43, RBM6, RBP1, RBP7, RBPMS, RCAN1, RCC2, RDH5, RELA, RELL1,
RELT, REPIN1, RER1, RESP18, REXO1, RFESD, RFX1, RGMB, RGS12, RGS18, RGS3, RGS5, RHBDF2, RIOK3, RIPK1, RNASE7, RND3, RNF111, RNF113B, RNF114, RNF122, RNF181, RNF185, RNF187, RNF208,
ROBO4, RP2, RPAP3, RPL12, RPL24, RPL32, RPL37A, RPLP0, RPP25, RPS16, RPTN, RTKN2, RUNX1T1, RUSC2, RWDD2A, RWDD3, RXRA, S100A10, S100A16, S100A2, S1PR2, SACS, SAT2, SBK2, SCAMP2,
SCARA5, SCARB2, SCGB1C1, SCN4A, SCUBE3, SCYL3, SDC4, SDCBP2, SEC24D, SECTM1, SEH1L, SEMA3G, SEMA5B, SEPHS1, SERINC3, SERPINB1, SERPINB12, SERPINB6, SERPINE1, SERPINF1, SERPINH1, SERPINI1, SERTAD1, SERTAD2, SERTAD3,
SETD3, SETD5, SETX, SF3A3, SGIP1, SGMS1, SGTA, SH2D6, SH2D7, SH3GLB1, SH3GLB2, SH3PXD2A, SH3PXD2B, SH3RF3, SH3TC1, SHC1, SHCBP1, SIGLEC15, SIGLEC7, SIK2, SIRT4, SIT1, SIX5, SKA1, SKI,
SKP2, SLAMF8, SLAMF9, SLC12A4, SLC16A11, SLC16A3, SLC17A7, SLC19A2, SLC1A5, SLC1A7, SLC22A15, SLC24A1, SLC25A13, SLC25A19, SLC25A22, SLC25A25, SLC25A35, SLC26A6, SLC26A9, SLC2A1, SLC2A13, SLC2A5, SLC2A8, SLC35D1, SLC35E4,
SLC35F5, SLC38A2, SLC38A5, SLC39A13, SLC43A2, SLC43A3, SLC46A3, SLC47A2, SLC48A1, SLC4A1, SLC5A11, SLC67A1, SLC6A19, SLC6A6, SLC7A2, SLC7A8, SLC8A1, SLC9A5, SLCO2B1, SLFN12, SLFN5, SLFNL1, SLIT2, SMAD3, SMAD6,
SMAP1, SMAP2, SMARCD2, SMPD1, SMPD2, SMURF1, SMYD5, SNAI2, SNED1, SNTB1, SNTB2, SNUPN, SNX19, SNX29, SNX33, SOBP, SOCS3, SOD3, SOX12, SOX13, SOX17, SPAG4, SPAG7, SPARCL1, SPATC1,
SPC24, SPDYC, SPHK1, SPIN2A, SPINK4, SPMAP2, SPRED2, SPSB1, SPTAN1, SPTBN4, SRF, SRGAP1, SRP9, SRPX, SSC5D, SSH1, SSH2, SSR3, SSTR3, SSX2IP, ST14, ST3GAL1, ST3GAL2, ST3GAL6, ST6GALNAC1,
STAM, STAMBP, STARD13, STARD5, STARD8, STAT1, STAT2, STC2, STEAP2, STIP1, STK17A, STK17B, STK40, STMN1, STOM, STRA6, STX11, STX1A, STX2, STXBP1, SULF2, SULT1C2, SUMO2, SUN1, SUN2,
SUPT5H, SVEP1, SYCP3, SYNC, SYNE2, SYTL2, SYTL3, TACC1, TACC2, TAF13, TAGLN2, TARBP2, TBC1D12, TBC1D13, TBC1D15, TBC1D16, TBC1D17, TBC1D19, TBC1D22A, TBC1D23, TBC1D7, TBCC, TBCEL, TBXAS1, TCF12,
TCF7, TCF7L2, TCHH, TCP11L1, TDRD7, TEAD3, TECTB, TEK, TET3, TFAP4, TFPI, TGFBI, TGFBR2, TGFBR3, TGIF1, TGM2, TGM4, THAP4, THBD, THBS1, THEM5, TIMM13, TIMM9, TIMP2, TINF2,
TIPE1, TIPE3, TJP2, TKT, TLCD1, TLE3, TLE4, TLE6, TLR9, TM2D3, TM4SF4, TM4SF5, TM9SF2, TMC1, TMED10, TMEM119, TMEM120B, TMEM125, TMEM127, TMEM130, TMEM138, TMEM14B, TMEM150A, TMEM175, TMEM181,
TMEM184A, TMEM190, TMEM204, TMEM217, TMEM25, TMEM278, TMEM31, TMEM40, TMEM41B, TMEM45A, TMEM51, TMEM61, TMEM91, TMEM92, TMOD3, TMSB10, TMX4, TNFAIP3, TNFRSF11A, TNFRSF17, TNFRSF1A, TNFRSF1B, TNFRSF6B, TNFSF4, TNIP1,
TNNC2, TNNI3, TNNT2, TNNT3, TNS1, TNS4, TOM1L1, TOR1AIP1, TOR3A, TP53I11, TP53RK, TPM3, TPM4, TPPP3, TPRG1L, TPRKB, TPST1, TRA2B, TRAF2, TRAF4, TRAFD1, TRAM1, TRAPPC2L, TREM2, TREX1,
TRIB1, TRIB3, TRIM47, TRIM55, TRIM62, TRIM8, TRIOBP, TRMT112, TRNAU1AP, TRPM1, TRPV3, TSC22D3, TSEN15, TSEN34, TSGA10IP, TSKU, TSLP, TSPAN15, TSPAN17, TSPAN18, TSPAN32, TSPAN9, TTC1, TTC9, TTLL4,
TTYH3, TUBB2A, TUBB6, TUFT1, TWSG1, TXLNB, TXNDC2, TXNDC5, TXNDC9, UBC, UBE2D3, UBE2H, UBE2V1, UBE4B, UBP1, UBQLN1, UBR4, UBXN7, UCHL3, UEVLD, UFSP2, UGP2, UHRF1, UIMC1, ULK1,
USP12, USP2, USP3, USP50, USP51, USP9X, UTP14A, UXS1, UXT, VAMP5, VASN, VCF1, VCL, VCP, VDR, VEGFA, VEPH1, VEZF1, VGLL1, VGLL4, VIT, VMA22, VPS13C, VRK2, VWA5A,
VWCE, WBP11, WBP2, WDR81, WDR89, WEE1, WFDC1, WFDC3, WFS1, WIPI2, WNT5B, WNT7B, WNT9A, WSCD1, WTAP, WWP2, XPNPEP1, XPNPEP2, XRCC5, YAF2, YARS2, YPEL3, YPEL5, YRDC, YWHAG,
YWHAQ, ZAP70, ZBTB1, ZBTB10, ZBTB2, ZBTB20, ZBTB35, ZBTB38, ZBTB44, ZC3H12A, ZC3H18, ZC3HC1, ZCCHC24, ZCCHC9, ZDHHC7, ZFP36L2, ZFP82, ZHX1, ZHX2, ZKSCAN5, ZMIZ2, ZMYM2, ZNF185, ZNF20, ZNF205,
ZNF22, ZNF23, ZNF343, ZNF432, ZNF438, ZNF446, ZNF449, ZNF451, ZNF491, ZNF510, ZNF518A, ZNF583, ZNF598, ZNF608, ZNF683, ZNF687, ZNF688, ZNF689, ZNF696, ZNF697, ZNF746, ZNF747, ZNF75D, ZNF775, ZNF878,
ZP1, ZRANB1, ZSWIM1, ZXDB
